creatine kinase activity
Xenopus tropicalis, Gene Ontology annotations

Catalysis of the reaction: ATP + creatine = N-phosphocreatine + ADP + 2 H+.

Identifier: GO:0004111
Parent terms: is a kinase activity; is a phosphotransferase activity, nitrogenous group as acceptor
Aspect: molecular function
Evidence codes: IBA biological aspect of ancestor; IEA electronic annotation

Genes annotated directly (3):
- ckb (creatine kinase, brain): enables, IEA; IBA
- ckm (creatine kinase, M-type): enables, IEA; IBA
- ckmt1b (creatine kinase, mitochondrial 1B): enables, IEA; IBA
